Structure: embryonic abdominal 6 neuromere
Species: Drosophila melanogaster
Database: Alliance of Genome Resources curated wild-type expression
Description: Any embryonic neuromere (FBbt:00052717) that is part of some abdominal segment 6 (FBbt:00000027).
Identifier: FBbt:00001098
Parent terms: is a embryonic abdominal neuromere; part of embryonic abdominal segment 6

Genes expressed here (1):
- Ubx (Ultrabithorax): (embryonic stage 14, immunohistochemistry) PMID:2575066
